Organism: Homo sapiens
Source: Harmonizome dataset DISEASES Text-mining Gene-Disease Association Evidence Scores
Set type: disease
Association: gene-disease associations from automated text-mining of biomedical literature
Measurement: association by text-mining

Genes (12):
- STAR (steroidogenic acute regulatory protein)
- CYP11A1 (cytochrome P450 family 11 subfamily A member 1)
- FDX1 (ferredoxin 1)
- FDXR (ferredoxin reductase)
- POMC (proopiomelanocortin)
- CYP17A1 (cytochrome P450 family 17 subfamily A member 1)
- MC4R (melanocortin 4 receptor)
- ARSH (arylsulfatase family member H)
- C4A (complement C4A (Chido/Rodgers blood group))
- LEPR (leptin receptor)
- AAAS (aladin WD repeat nucleoporin)
- GUSB (glucuronidase beta)

Gene list: congenital adrenal insufficiency
OMIM mapping confirmed by DO. [SN]. (Human Disease Ontology, DOID_0050546)
